phagophore
Homo sapiens, Gene Ontology annotations

A disk-like structure that expands, rounds up into a cup-shaped structure, and eventually closes around its cargo (for example cytoplasmic components) to become an autophagosome or Cvt vesicle.

Identifier: GO:0061908
Parent terms: is a cellular anatomical structure; part of cytoplasm
Aspect: cellular component
Evidence codes: IBA biological aspect of ancestor

Genes annotated directly (3):
- ATG2A (autophagy related 2A): is active in, IBA
- ATG2B (autophagy related 2B): is active in, IBA
- ATG5 (autophagy related 5): is active in, IBA
